# positive regulation of small GTPase mediated signal transduction (GO:0051057)

Organism: Homo sapiens
Source: miEAA, GO Annotations indirect mature

microRNAs (25):
hsa-miR-127-3p, hsa-miR-32-5p, hsa-miR-203a-3p, hsa-miR-92b-3p, hsa-miR-1285-3p, hsa-miR-218-5p, hsa-miR-196a-5p, hsa-miR-155-5p, hsa-miR-205-5p, hsa-miR-135a-5p, hsa-miR-31-5p, hsa-miR-33a-5p, hsa-miR-375-3p, hsa-miR-10a-5p, hsa-miR-215-5p, hsa-miR-33b-5p, hsa-miR-30a-5p, hsa-miR-34a-5p, hsa-miR-142-3p, hsa-miR-128-3p, hsa-miR-192-5p, hsa-miR-7-5p, hsa-miR-548c-3p, hsa-miR-23b-3p, hsa-miR-138-5p
